positive regulation of opsonization
Macaca mulatta, Gene Ontology annotations

Any process that activates or increases the frequency, rate or extent of opsonization.

Identifier: GO:1903028
Synonyms: up regulation of opsonization; up-regulation of opsonization; upregulation of opsonization
Parent terms: is a positive regulation of immune effector process; is a positive regulation of phagocytosis; is a regulation of opsonization
Regulates: positively regulates opsonization
Aspect: biological process
Evidence codes: IEA electronic annotation

Genes annotated directly: involved in, IEA (7):
- MYO18A (myosin XVIIIA)
- LOC712405
- FCN3 (ficolin 3)
- COLEC10 (collectin subfamily member 10)
- COLEC11 (collectin subfamily member 11)
- MBL2 (mannose binding lectin 2)
- ALLC (allantoicase)
